negative regulation of telomere maintenance via telomere lengthening
Caenorhabditis elegans, Gene Ontology annotations

Any process that stops, prevents or reduces the frequency, rate or extent of telomere maintenance via telomere lengthening.

Identifier: GO:1904357
Synonyms: down regulation of telomere maintenance via telomere lengthening; down-regulation of telomere maintenance via telomere lengthening; downregulation of telomere maintenance via telomere lengthening
Parent terms: is a negative regulation of telomere maintenance; is a regulation of telomere maintenance via telomere lengthening
Regulates: negatively regulates telomere maintenance via telomere lengthening
Aspect: biological process
Evidence codes: IMP mutant phenotype

Genes annotated directly (2):
- pot-1 (Protection of telomeres homolog 1): involved in, IMP PMID:23390606
- pot-2 (Protection of telomeres homolog 2): involved in, IMP PMID:23390606
